Organism: Homo sapiens
Source: ChEA3 tissue library, urinary
Content: genes co-expressed with the factor in samples of this tissue

Co-expressed genes (300):
NDFIP1, RCBTB2, AIF1L, COL4A4, CAPN6, TIMP3, ITM2B, SPATA13, AFAP1L2, PRKAR1A, KBTBD11, CXCL12, LMBRD1, TCIM, FBLN5, SH3BGRL, GPRC5B, LGR4, TNS2, EDNRB, SERPING1, MTMR10, HNF1B, CTDSP2, PROM1,
ST6GAL1, TMX4, CLCN5, PKD2, A2M, DNALI1, CLDN10, PLVAP, MST1L, CTDSPL, CCDC198, BGN, NEBL, KCNJ16, PPP2CB, IGFBP5, LHFPL3, ARMCX1, DAZAP2, PHYHIPL, SPOCK2, RBPMS, SEMA6D, ZFAND5, COL4A3,
TRIB2, PLPP3, CLDN19, SERINC1, FAM171A1, SARAF, TSPAN12, PDGFRB, ITM2C, FGFR2, LBH, DEPTOR, CASR, ARMCX2, RNF146, ARRDC3, RAMP2, ARNT2, LYRM9, PTPRN2, KLHDC2, RERG, EMX2, LPIN2, NDUFA5,
CRY2, TNS3, ARHGAP24, REEP5, CTSO, FZD4, SETBP1, TSPAN9, BCAM, CALCOCO1, SDC2, NPNT, EMCN, SIM1, MAN1A1, TSPYL4, NPTN, PLPP1, AK3, LEPROT, VAV3, ZMYND11, CADPS2, CPVL, TCF21,
EFEMP2, PAX8, KCNJ1, ARHGEF17, ANGPT1, TNS1, IFT88, NR2F2, CLIC5, GNAI1, SALL1, RNF38, SMTNL2, MAL, MAGEH1, MOXD1, SHISA3, SOSTDC1, FAM107B, CD164, MGP, DSTN, HEPH, NPHS2, CYSTM1,
FZD1, MAGEE2, TMEM72, PDK4, PABIR1, PTP4A3, AEBP1, MOAP1, NTRK2, ARHGEF3, SELENOP, TMEM204, ZFP36L1, LAMB2, FAM107A, CXXC5, HSPA2, NTN4, CDH16, BCL2, HS6ST1, HIPK2, ENPP2, GINM1, LAPTM4A,
MTFR1L, BBS1, SCIN, BDH2, CTTNBP2, RAPGEF3, KIF12, ELFN1, MTURN, ACAA2, ADAMTS15, CMTM5, KLF9, NPR1, CYFIP2, SEMA3G, ENPP5, FERMT2, CA10, ADD3, SYNPO, GPC3, TEK, RARB, LRRN2,
C1QTNF3, EDN3, MICU2, PHC2, RASL11B, TOB2, NRIP2, CLU, CTDSP1, EFHD1, CREBL2, FGL2, ZFP3, CGNL1, RASD1, MFSD6L, ATP1A1, RAB5B, RIMBP2, HLA-DMB, IFITM3, PCDHB5, PCDHGA2, ASAH1, SCTR,
ADCY5, DDAH2, LGI2, AQP2, YPEL5, GALNT18, GPRASP1, ZBTB4, MT-CYB, TNFSF13, PCDHB4, BACE1, MAGED2, GTF2IP4, HEYL, PARM1, PDE1A, CPAMD8, ATP12A, PRKD1, SPRY1, KLHL14, MAP6, PODXL, NPY1R,
GBA2, ETFRF1, CYS1, CAT, TSHZ1, HIBADH, PRCP, SNX1, ZMAT1, MUC15, POU3F4, WDR91, C14orf132, NDN, TDRP, THSD7A, FXYD6, MST1P2, LRRK2, DCAF11, VASN, SNRPN, VAMP2, VPS39, DUSP1,
OR2C1, CTSF, TM9SF2, CLMN, RRAGB, TMBIM4, HDHD2, PEBP1, RANBP3L, TEF, EFHC2, DDAH1, EZH1, RP11-459D22.1, ZBED3, PJA2, TMEM37, DACT2, SEC62, RCAN2, VEZF1, BTG2, PHF1, DTX3, C6orf89,
TNFSF12, OPCML, IGFBP4, LRRC32, DAB2, SIRT3, ADD1, OLFML3, ACSS3, CD74, DNAJC15, SCNN1G, SKP1, NFE2L1, UGT3A1, ADAMTSL2, CRYAB, IDH2, SNX29, NPR2, RGL1, FIBIN, TFCP2L1, ZNF618, SERP2

Transcription factor: TSC22D1 (TSC22 domain family member 1)
